# REM1

Organism: Rattus norvegicus
Source: miEAA, miRTarBase mature

microRNAs (3):
rno-miR-132-3p, rno-miR-132-5p, rno-miR-214-3p
